Organism: Schizosaccharomyces pombe
Source: Gene Ontology annotations
Aspect: biological process
Evidence codes: IBA biological aspect of ancestor; IC inferred by curator; IDA direct assay; IEA electronic annotation; IGI genetic interaction; IMP mutant phenotype; NAS non-traceable author statement; TAS traceable author statement

Genes annotated directly (18):
- orc2 (origin recognition complex subunit Orc2): involved in, IC PMID:10535928; NAS PMID:11850415; IBA
- psf3 (GINS complex subunit Psf3): involved in, IMP PMID:16990792; IBA
- orc1 (origin recognition complex subunit Orc1): involved in, NAS PMID:11850415; IBA
- rad4 (BRCT domain protein Rad4): involved in, IBA
- orc3 (origin recognition complex subunit Orp3): involved in, NAS PMID:11850415; IBA
- spp2 (DNA primase large subunit Spp2): involved in, IDA PMID:14766746; IBA
- pol1 (DNA-directed DNA polymerase alpha catalytic subunit POL1): involved in, IDA PMID:14766746; IEA
- orc4 (origin recognition complex subunit Orc4): involved in, NAS PMID:11850415; IBA
- psf2 (GINS complex subunit Psf2): involved in, TAS PMID:19109429
- hsk1 (Dbf4(Dfp1)-dependent protein kinase Hsk1): involved in, IGI with mcm2 PMID:11359920; IMP PMID:11359920
- spb70 (DNA-directed DNA polymerase alpha subunit Spb70): involved in, IDA PMID:14766746; IBA
- spp1 (DNA primase catalytic subunit Spp1): involved in, IDA PMID:14766746
- orc5 (origin recognition complex subunit Orc5): involved in, NAS PMID:11850415; IBA
- dpb2 (DNA polymerase epsilon catalytic subunit B Dpb2): involved in, IMP PMID:12925774
- noc3 (Noc2p-Noc3p complex subunit Noc3): involved in, IBA
- orc6 (origin recognition complex subunit Orc6): involved in, NAS PMID:11850415; IBA
- mcm4 (MCM DNA helicase complex subunit Mcm4): involved in, IMP PMID:1454522; IEA
- sld5 (GINS complex subunit Sld5): involved in, IC

Genes annotated directly: involved in, IEA; IBA (6):
cdc45, mcm7, drc1, cdc23, mcm5, cdc18

Genes annotated directly: involved in, IEA (4):
- mcm2 (MCM DNA helicase complex subunit Mcm2)
- mcm3 (MCM DNA helicase complex subunit Mcm3)
- sld3
- mcm6 (MCM DNA helicase complex subunit Mcm6)

Complexes and other annotated entities (2):
- DNA polymerase alpha:primase complex: involved in, IDA PMID:14766746
- Nuclear origin recognition complex: involved in, NAS PMID:11850415

Further genes annotated to more specific terms (5):
cdc20, cdt1, dpb3, mrc1, psf1

GO term: DNA replication initiation
The process in which DNA-dependent DNA replication is started; it begins when specific sequences, known as origins of replication, are recognized and bound by the origin recognition complex, followed by DNA unwinding.
Identifier: GO:0006270
Synonyms: DNA-dependent DNA replication initiation
Parent terms: is a DNA metabolic process; part of DNA-templated DNA replication
Child terms with annotated genes: cell cycle DNA replication initiation (18)
